Organism: Homo sapiens
Source: miEAA, GO Annotations indirect mature

microRNAs (63):
- hsa-let-7b-5p
- hsa-miR-124-3p
- hsa-miR-1252-3p
- hsa-miR-15b-5p
- hsa-miR-192-5p
- hsa-miR-202-5p
- hsa-miR-208a-3p
- hsa-miR-208b-3p
- hsa-miR-215-5p
- hsa-miR-221-3p
- hsa-miR-26b-5p
- hsa-miR-298
- hsa-miR-3127-3p
- hsa-miR-335-5p
- hsa-miR-34b-3p
- hsa-miR-3606-3p
- hsa-miR-3614-5p
- hsa-miR-3617-5p
- hsa-miR-3646
- hsa-miR-3658
- hsa-miR-3664-3p
- hsa-miR-375-3p
- hsa-miR-3929
- hsa-miR-4282
- hsa-miR-4433a-3p
- hsa-miR-4478
- hsa-miR-4649-3p
- hsa-miR-4652-3p
- hsa-miR-4695-5p
- hsa-miR-4698
- hsa-miR-4722-5p
- hsa-miR-4743-3p
- hsa-miR-4762-5p
- hsa-miR-4768-3p
- hsa-miR-4769-3p
- hsa-miR-485-5p
- hsa-miR-495-5p
- hsa-miR-499a-5p
- hsa-miR-510-5p
- hsa-miR-513a-3p
- hsa-miR-513c-3p
- hsa-miR-5196-3p
- hsa-miR-5586-5p
- hsa-miR-574-5p
- hsa-miR-641
- hsa-miR-6500-3p
- hsa-miR-665
- hsa-miR-6756-3p
- hsa-miR-6808-5p
- hsa-miR-6832-3p
- hsa-miR-6867-5p
- hsa-miR-6884-5p
- hsa-miR-6893-5p
- hsa-miR-7-5p
- hsa-miR-7158-5p
- hsa-miR-7160-5p
- hsa-miR-7856-5p
- hsa-miR-8063
- hsa-miR-877-5p
- hsa-miR-92a-3p
- hsa-miR-92b-3p
- hsa-miR-93-3p
- hsa-miR-940

microRNA set: eukaryotic translation initiation factor 2alpha kinase activity (GO:0004694)
